Organism: Canis lupus familiaris
Source: Gene Ontology annotations
Aspect: biological process
Evidence codes: IBA biological aspect of ancestor; IEA electronic annotation

Genes annotated directly (3):
- A0A8I3PC57: involved in, IBA
- EXOSC2 (exosome component 2): involved in, IBA
- NCBP2L (nuclear cap binding protein subunit 2 like): involved in, IBA

Genes annotated directly: involved in, IEA (20):
LSM7, LSM4, DDX5, DHX34, EXOSC4, LOC119865119, DIS3, EXOSC9, RC3H1, EXOSC10, PNRC1, LSM1, UPF1, AGO1, DIS3L2, A0A5F4C3R1, THRAP3, A0A8I3PL00, PNRC2, XRN1

Genes annotated directly: involved in, IBA; IEA (4):
- DXO (decapping exoribonuclease)
- MRTO4 (MRT4 homolog, ribosome maturation factor)
- SKIC3 (SKI3 subunit of superkiller complex)
- XRN2 (5'-3' exoribonuclease 2)

Further genes annotated to more specific terms (59):
A0A8I3N326, A0A8I3PUR5, A0A8I3Q0S2, ATM, CNOT1, CNOT3, CNOT4, CNOT6, CNOT7, CNOT9, CSDE1, DCP1A, DCP1B, DCP2, DCPS, EDC3, EDC4, EIF4A3, EXOSC1, EXOSC5, EXOSC6, EXOSC7, EXOSC8, MAGOH, MAGOHB,
MTPAP, MYEF2, NCBP1, NOCT, PAN2, PAN3, PARN, PATL1, PATL2, PDE12, PDE6C, PNLDC1, PYM1, RBM8A, RC3H2, SAMD4A, SAMD4B, SMG1, SMG5, SMG6, SMG7, SMG8, SMG9, SSB, SWT1,
TENT2, TESK1, UPF2, UPF3A, UPF3B, ZCCHC7, ZFP36, ZFP36L1, ZFP36L2

GO term: nuclear-transcribed mRNA catabolic process
The chemical reactions and pathways resulting in the breakdown of nuclear-transcribed mRNAs in eukaryotic cells.
Identifier: GO:0000956
Synonyms: nuclear mRNA breakdown; nuclear mRNA catabolism; nuclear mRNA degradation
Parent terms: is a mRNA catabolic process
Child terms with annotated genes: nuclear-transcribed mRNA catabolic process, nonsense-mediated decay (25); nuclear-transcribed mRNA catabolic process, deadenylation-dependent decay (26); nuclear-transcribed mRNA poly(A) tail shortening (16); deadenylation-dependent decapping of nuclear-transcribed mRNA (8); nuclear-transcribed mRNA catabolic process, deadenylation-independent decay (6); nuclear-transcribed mRNA catabolic process, non-stop decay (1); nuclear-transcribed mRNA catabolic process, no-go decay (4); nuclear mRNA surveillance (14); histone mRNA catabolic process (8)
